Neonatal hyperbilirubinemia
Homo sapiens, Human Phenotype Ontology gene annotations

A type of hyperbilirubinemia with neonatal onset.

Identifier: HP:0003265
Synonyms: High blood bilirubin levels in neonate; Hyperbilirubinemia, neonatal
Parent terms: is a Hyperbilirubinemia

Genes with this phenotype in their diseases (25):
- CPOX (coproporphyrinogen oxidase): harderoporphyria (OMIM:618892)
- DUOX2 (dual oxidase 2): Familial thyroid dyshormonogenesis (ORPHA:95716, occasional)
- DUOXA2 (dual oxidase maturation factor 2): Familial thyroid dyshormonogenesis (ORPHA:95716, occasional)
- EPB41 (erythrocyte membrane protein band 4.1): Hereditary elliptocytosis (ORPHA:288, occasional)
- FBP1 (fructose-bisphosphatase 1): Fructose-1,6-bisphosphatase deficiency (ORPHA:348, occasional)
- GPX1 (glutathione peroxidase 1): gluthathione peroxidase deficiency (OMIM:614164)
- GYPC (glycophorin C (Gerbich blood group)): Hereditary elliptocytosis (ORPHA:288, occasional)
- IGF1 (insulin like growth factor 1): Growth delay due to insulin-like growth factor type 1 deficiency (ORPHA:73272, frequent)
- IYD (iodotyrosine deiodinase): Familial thyroid dyshormonogenesis (ORPHA:95716, occasional)
- KCNN4 (potassium calcium-activated channel subfamily N member 4): Dehydrated hereditary stomatocytosis (ORPHA:3202, occasional)
- PAFAH1B1 (platelet activating factor acetylhydrolase 1b regulatory subunit 1): Lissencephaly due to LIS1 mutation (ORPHA:95232, occasional)
- PIEZO1 (piezo type mechanosensitive ion channel component 1 (Er blood group)): Dehydrated hereditary stomatocytosis (ORPHA:3202, occasional)
- PNPLA6 (patatin like domain 6, lysophospholipase): Trichomegaly-retina pigmentary degeneration-dwarfism syndrome (ORPHA:3363, frequent)
- SERAC1 (serine active site containing 1): MEGDEL syndrome (ORPHA:352328, frequent)
- SLC35A2 (solute carrier family 35 member A2): SLC35A2-congenital disorder of glycosylation (OMIM:300896, 3/4)
- SLC4A1 (solute carrier family 4 member 1 (Diego blood group)): Dehydrated hereditary stomatocytosis (ORPHA:3202, occasional)
- SLC5A5 (solute carrier family 5 member 5): Familial thyroid dyshormonogenesis (ORPHA:95716, occasional)
- SPTA1 (spectrin alpha, erythrocytic 1): Hereditary elliptocytosis (ORPHA:288, occasional); elliptocytosis 2 (OMIM:130600)
- SPTB (spectrin beta, erythrocytic): Hereditary elliptocytosis (ORPHA:288, occasional)
- TG (thyroglobulin): Familial thyroid dyshormonogenesis (ORPHA:95716, occasional)
- TPO (thyroid peroxidase): Familial thyroid dyshormonogenesis (ORPHA:95716, occasional)
- TSHB (thyroid stimulating hormone subunit beta): Isolated thyroid-stimulating hormone deficiency (ORPHA:90674, frequent)
- TSHR (thyroid stimulating hormone receptor): Hypothyroidism due to TSH receptor mutations (ORPHA:90673, occasional)
- UBE2A (ubiquitin conjugating enzyme E2 A): X-linked intellectual disability, Nascimento type (ORPHA:163956, frequent)
- UGT1A1 (UDP glucuronosyltransferase family 1 member A1): Crigler-Najjar syndrome type 1 (ORPHA:79234, very frequent); Crigler-Najjar syndrome type 2 (ORPHA:79235, very frequent)
